Paganini-Miozzo syndrome
Mus musculus, Alliance of Genome Resources disease annotations

A syndromic X-linked intellectual disability characterized by global developmental delay, impaired intellectual development, high myopia, and mild dysmorphic facial features that has material basis in hemizygous mutation in the HS6ST2 gene on chromosome Xq26.2.

Identifier: DOID:0111843
Synonyms: HS6ST2-RELATED CONDITION; MENTAL RETARDATION, X-LINKED, SYNDROMIC, PAGANINI-MIOZZO TYPE; MRXSPM
Parent terms: is a syndromic X-linked intellectual disability; is a X-linked recessive disease; is a syndrome
Evidence codes: IEA electronic annotation

Associated genes (1):
- Hs6st2 (heparan sulfate 6-O-sulfotransferase 2): implicated via orthology, IEA based on HS6ST2 (Hsa)
